# Irregular Heartbeat MP:0001636

Organism: Mus musculus
Source: Enrichr library MGI Mammalian Phenotype Level 4 2024
Set type: genes associated with a phenotype
Resource: http://www.informatics.jax.org/

Genes (54):
- Acadvl (acyl-Coenzyme A dehydrogenase, very long chain)
- Akap10 (A kinase anchor protein 10)
- Ank2 (ankyrin 2, brain)
- Cacna1c (calcium channel, voltage-dependent, L type, alpha 1C subunit)
- Calm1 (calmodulin 1)
- Calm2 (calmodulin 2)
- Camk2n1 (calcium/calmodulin-dependent protein kinase II inhibitor 1)
- Cdh5 (cadherin 5)
- Cdk13 (cyclin dependent kinase 13)
- Ctnna3 (catenin alpha 3)
- Des (desmin)
- Dsg2 (desmoglein 2)
- Efna1 (ephrin A1)
- Enpp2 (ectonucleotide pyrophosphatase/phosphodiesterase 2)
- Erbb2 (erb-b2 receptor tyrosine kinase 2)
- Fkbp1b (FK506 binding protein 1b)
- Foxp1 (forkhead box P1)
- Gja1 (gap junction protein, alpha 1)
- Gja5 (gap junction protein, alpha 5)
- Gla (galactosidase, alpha)
- Hadhb (hydroxyacyl-CoA dehydrogenase trifunctional multienzyme complex subunit beta)
- Has2 (hyaluronan synthase 2)
- Hcn2 (hyperpolarization-activated, cyclic nucleotide-gated K+ 2)
- Hira (histone cell cycle regulator)
- Hrc (histidine rich calcium binding protein)
- Hspg2 (perlecan (heparan sulfate proteoglycan 2))
- Itpa (inosine triphosphatase (nucleoside triphosphate pyrophosphatase))
- Jph2 (junctophilin 2)
- Kcnh2 (potassium voltage-gated channel, subfamily H (eag-related), member 2)
- Kcnip2 (Kv channel-interacting protein 2)
- Kcnj8 (potassium inwardly-rectifying channel, subfamily J, member 8)
- Lamp2 (lysosomal-associated membrane protein 2)
- Lmod2 (leiomodin 2 (cardiac))
- Mecp2 (methyl CpG binding protein 2)
- Hgf (hepatocyte growth factor)
- Myh6 (myosin, heavy polypeptide 6, cardiac muscle, alpha)
- Mypn (myopalladin)
- Nhlh1 (nescient helix loop helix 1)
- Nkx2-5 (NK2 homeobox 5)
- Nos1ap (nitric oxide synthase 1 (neuronal) adaptor protein)
- Nrg1 (neuregulin 1)
- Pitx2 (paired-like homeodomain transcription factor 2)
- Rpsa (ribosomal protein SA)
- Ryr2 (ryanodine receptor 2, cardiac)
- Scn1a (sodium channel, voltage-gated, type I, alpha)
- Scn3b (sodium channel, voltage-gated, type III, beta)
- Scn5a (sodium channel, voltage-gated, type V, alpha)
- Shox2 (SHOX homeobox 2)
- Slc8a1 (solute carrier family 8 (sodium/calcium exchanger), member 1)
- Smad7 (SMAD family member 7)
- Sp4 (trans-acting transcription factor 4)
- Tbx3 (T-box 3)
- Tmod1 (tropomodulin 1)
- Vegfa (vascular endothelial growth factor A)
